# Hypochloremia

Organism: Homo sapiens
Source: Harmonizome dataset DisGeNET Gene-Disease Associations
Set type: disease
Association: gene-disease associations curated from genetic association studies
Measurement: genetic association by data aggregation from genome-wide association and other genetic association studies

An abnormally decreased chloride concentration in the blood. (Human Phenotype Ontology, HP_0003113)

Genes (9):
BSND, SLC26A3, SLC12A1, SARS2, MAGED2, KCNJ1, CFTR, CLCNKA, CLCNKB

Link: https://www.disgenet.org/browser/0/1/0/C0740895
